GO term: chloroplast mRNA processing
Species: Arabidopsis thaliana
Database: Gene Ontology annotations
Description: Steps involved in processing precursor RNAs arising from transcription of operons in the chloroplast genome into mature mRNAs.
Identifier: GO:0010239
Parent terms: is a mRNA processing; is a chloroplast RNA processing
Aspect: biological process
Evidence codes: IBA biological aspect of ancestor; IEA electronic annotation; IMP mutant phenotype

Genes annotated directly (13):
- RNEE/G (RNAse E/G-like protein): acts upstream of or within, IMP PMID:22735703
- AT2G35130 (Tetratricopeptide repeat (TPR)-like superfamily protein): acts upstream of or within, IMP PMID:29505122
- AT2G31150 (ATP binding / ATPase): involved in, IBA
- PAC (pale cress protein (PAC)): acts upstream of or within, IMP PMID:9648738 | involved in, IEA
- MRL1 (Pentatricopeptide repeat (PPR) superfamily protein): acts upstream of or within, IMP PMID:20097872
- MEE40 (Pentatricopeptide repeat (PPR) superfamily protein): involved in, IMP PMID:37311175
- EMB2654 (Tetratricopeptide repeat (TPR)-like superfamily protein): acts upstream of or within, IMP PMID:28011633 | involved in, IBA
- EMB976 (Tetratricopeptide repeat (TPR)-like superfamily protein): acts upstream of or within, IMP PMID:32849743
- EMB2279 (pentatricopeptide (PPR) repeat-containing protein): acts upstream of or within, IMP PMID:29686056
- AT5G42310 (Pentatricopeptide repeat (PPR-like) superfamily protein): acts upstream of or within, IMP PMID:28261232
- OTP51 (endonuclease): acts upstream of or within, IMP PMID:18557832
- RHON1 (Rho termination factor): acts upstream of or within, IMP PMID:22735703 | involved in, IBA
- AT5G08720 (polyketide cyclase/dehydrase/lipid transporter): acts upstream of or within, IMP PMID:26307378
